# PMC8901773-41598 2022 7986 MOESM3 ESM.xls-T Vs LPS-Gene Symbol ENSEMBL ID IRF6

Organism: Homo sapiens
Source: Enrichr library Rummagene transcription factors
Set type: gene sets mined from supplementary tables of open-access papers
Resource: https://rummagene.com/

Genes (470):
NLN, ADAM33, ZNF484, KLHL32, GUCY2D, KLHL3, SAFB2, HECTD4, RYR2, RBBP5, RUNX2, TNFAIP3, RPS8, SLC9A5, NAV2, SOD3, NAV3, PRPF39, CAMSAP2, OTUD3, SLC25A36, SH3PXD2A, TFAP4, ZNF397, OTUD4,
SERPINE1, PLA2G4F, ALS2, DDX12P, FMR1, MT-CO1, OXSR1, KLHL13, CPEB3, TTYH1, CDO1, SFMBT2, HNRNPA1L2, HNRNPH1, LY96, SPTBN1, SHROOM4, MLKL, DPP9, ZCCHC14, DGKH, SERPINI2, DLG4, FOSL2, KNTC1,
SHD, TCAIM, SEC31B, TRIM8, FAM76A, DRC4, NRP1, UGCG, STK35, SMIM1, BCO1, RBM45, NME5, HYCC1, LRTOMT, CCR1, HOXD4, COL12A1, ZNF236, NDRG4, SAPCD2, HELZ, INTS6L, CEMIP, LDLRAD3,
EPM2AIP1, CCNA1, CREBZF, SLC16A6, HRH4, ATG9B, SP1, AOX1, RPS9, WRN, CTTNBP2NL, CCL3L3, UPF3B, CHSY1, CLK4, SYNJ1, CD180, CYP1A1, PCF11, GID4, DDX6, PTBP2, TMEM184B, NUCLEOLIN, DDX17,
YOD1, SNAI2, SLC25A41, ZFC3H1, RAPGEF2, CTSO, EDN1, GOLPH3L, CCL3L1, ZBTB7A, PRRC2C, TMEM254, SAMD14, HOXB6, FOXA2, PIGA, UVSSA, MAT1A, MEOX1, NHS, YIPF5, DLX6, MAST4, ZBTB34, FOXN3,
LEF1, USP20, FAM174B, SPINK6, EBF3, SH3RF1, VEZF1, RPGRIP1, CHADL, POLR1F, DDX11, SDR9C7, PDZK1P1, VANGL2, TRIM56, SLC30A9, RBM5, FAM216B, ZC3HAV1, NT5C1A, NEMP2, KIF14, SFTPA1, LYVE1, CCNL2,
DLGAP3, PTGIS, GPC2, RTKN2, SCML2, ARAP2, ERCC6, CCL3, BTN2A2, ATM, DPYSL2, KRABD3, LUC7L, NFXL1, INHBA, HNRNPA1L3, LARP1, PSPC1, GFOD1, KLF6, MAGEL2, CCP110, STXBP3, ETV1, FRRS1L,
TSPAN1, TOMT, ZC3H4, MTSS1, ENHO, ZNF473, PANK4, DDIAS, MEGF8, IFFO2, MSI2, MYH3, PIERCE1, XPO1, MT-ND5, ZNF202, EEF1B2, KCTD6, PTPN14, PIK3R1, RGS2, IKZF2, CD209, TNKS, ZNF268,
DNAJC16, PCYOX1L, DCUN1D3, BTN2A3P, DOCK8, UBN2, GADD45G, SETD5, TCIM, SVIL, PHEX, CRAMP1, APAF1, RSPH4A, MTSS2, SHC3, SLC22A23, ZNF326, ACIN1, SRRM4, FNIP2, RSPH9, BTAF1, LRIT3, DIDO1,
CORO6, BTN2A1, GJB4, NFKBID, IGF1, THRAP3, DMXL1, CEP55, DUSP9, AREG, INSR, MSL2, MPP7, DNASE1, MLXIP, ARGLU1, PLIN4, MLXIPL, GIPR, ALAS2, FGF13, KMT2C, CCDC60, ATXN7L2, CATSPERG,
ZNF106, RANBP3L, NKTR, GM2A, CILP, SMIM14, VEGFA, CTR9, HNRNPA1, KIDINS220, RGS16, MYADM, SNED1, NFAM1, CHD7, EGR2, MAML2, FOXJ1, ROPN1L, RPS3A, HNRNPU, SF3B1, CXCL3, SMG7, BIRC6,
AMOTL2, NAPB, PLK2, SPACA6, PRKDC, SNRNP48, KDM7A, GLB1L2, CFAP90, ZNF280C, IGFBP5, PACC1, AGO2, CD44, TRIM46, POU2AF3, CCNG1, PDGFA, MATN4, RINL, MDFI, FNBP4, THPO, AKAP17BP, DPF1,
CCDC154, IL6, NEK5, CEP120, HNRNPA2B1, CACUL1, DIP2A, MMP11, HBB, ACKR5, NOTCH1, BTBD7, SLC6A15, RIMKLB, CEP170, MYSM1, PCSK1N, PDZK1, GHSR, ZC3H7A, SACS, ADAM10, SRRM2, MGAT4C, AFF1,
SFTPA2, TRIT1, OLFM4, PRDM2, RAP2B, BOLA1, LRP8, RBM25, ARMCX4, P2RY6, CCNL1, ZNF217, EGR1, OGA, TFAP2C, CHST11, KCTD7, DAPK1, FANCA, JDP2, CCDC6, NR4A1, WNT5A, USP40, NLRP6,
MAP3K19, KCNJ14, CEP97, MAPKAPK5, HBD, HIC2, CXCL2, EML5, MT-ND4L, FHIP2A, NAA16, TIPE1, USP46, RIBC2, ARHGEF11, TOR1AIP1, TAL1, MAP3K14, TP53INP1, PPM1K, MDC1, CACNA1D, NHLRC2, DAAM1, SRRM1,
KATNBL1, MDM4, ABCC10, CD38, TREM2, TET2, CD164L2, TGIF2, USP31, TFCP2L1, SAFB, TTLL10, PEX1, SPEN, IHH, ADAR, RASSF2, LRRC8D, CSF2, RUNX1T1, RPL34, TMEM106B, GIGYF1, AP5S1, CCDC107,
SLC20A1, PPP4R3A, CNOT6, FBXL3, NFYA, KCNIP2, SOX13, YPEL2, XYLT1, CROCC2, EPHA2, PLCG1, SLC25A37, TSPAN11, ZNF317, PPP1R12B, MAP3K1, QSOX2, MED23, HNRNPH3, HNRNPL, CXCL1, NLRC5, CCL18, SLC7A4,
GRHL1, ASAP2, DCDC2B, CLK1, ATP2A1, TAF15, MYH7B, ZBTB18, USP45, TANC1, NFKBIZ, IFT27, PHLPP1, CRYGS, SACK1C, SBNO1, FNDC3A, DDX11L8, E4F1, SH2D7, FURIN, GXYLT1, CEMIP2, TXNDC5, UHRF1,
CCDC191, SUGP2, SKOR1, GDAP1, SCN8A, ZNF532, NHLH1, TMBIM6, ANKS3, RASSF7, LRIG2, TEDC1, RSRP1, MORF4L1, PIM1, MT-ND6, AKAP17A, SRSF5, RCVRN, CREBBP

Study: PMC8901773
